Childhood Mesenchymal Chondrosarcoma
Homo sapiens, Harmonizome dataset DisGeNET Gene-Disease Associations

Link: https://www.disgenet.org/browser/0/1/0/C1332982
Set type: disease
Association: gene-disease associations curated from genetic association studies
Measurement: genetic association by data aggregation from genome-wide association and other genetic association studies

Genes (10):
- CDX1 (caudal type homeobox 1)
- FLI1 (Fli-1 proto-oncogene, ETS transcription factor)
- FLII (FLII actin remodeling protein)
- H3-3A (H3.3 histone A)
- H3-3B (H3.3 histone B)
- HEY1 (hes related family bHLH transcription factor with YRPW motif 1)
- IRF2BP2 (interferon regulatory factor 2 binding protein 2)
- MYC (MYC proto-oncogene, bHLH transcription factor)
- NCOA2 (nuclear receptor coactivator 2)
- TP53 (tumor protein p53)
